PMC9813976-nihms-1763461.nxml--Up-down- Stream Gene
Homo sapiens, Enrichr library Rummagene signatures

Study: PMC9813976
Set type: gene sets mined from supplementary tables of open-access papers
Resource: https://rummagene.com/

Labelled up (14):
CACNA1E, CCNJL, COL5A1, DLGAP1, EIF4E3, FGD2, GPC6, HPCAL1, LEPR, LGALS1, RPTOR, SHISA6, UBE3C, VSTM2A
